GO term: methionine adenosyltransferase complex
Species: Dictyostelium discoideum
Database: Gene Ontology annotations
Description: A multimeric enzyme complex composed of variable numbers of catalytic alpha subunits, and noncatalytic beta subunits. The beta subunits are believed to have a regulatory function. The enzyme complex catalyzes the synthesis of S-adenosylmethionine (AdoMet), which is the major methyl group donor, participating in the methylation of proteins, DNA, RNA, phospholipids, and other small molecules.
Identifier: GO:0048269
Synonyms: MAT complex
Parent terms: is a intracellular protein-containing complex; is a transferase complex
Aspect: cellular component
Evidence codes: IBA biological aspect of ancestor; ISS sequence or structural similarity

Genes annotated directly (2):
- DDB_G0280135 (methionine adenosyltransferase regulatory beta subunit): part of, ISS; IBA
- metK (S-adenosylmethionine synthetase): part of, ISS
